# Pertussis Toxin

Organism: Homo sapiens
Source: Harmonizome dataset CTD Gene-Chemical Interactions
Set type: chemical
Association: gene-chemical associations by manual literature curation
Measurement: association by literature curation

Genes (65):
- STAT3 (signal transducer and activator of transcription 3)
- PTGER1 (prostaglandin E receptor 1)
- IL6 (interleukin 6)
- KCNJ3 (potassium inwardly rectifying channel subfamily J member 3)
- IL1B (interleukin 1 beta)
- ICAM1 (intercellular adhesion molecule 1)
- NPPA (natriuretic peptide A)
- CNR2 (cannabinoid receptor 2)
- RELA (RELA proto-oncogene, NF-kB subunit)
- MYH4 (myosin heavy chain 4)
- ESR1 (estrogen receptor 1)
- BCL2 (BCL2 apoptosis regulator)
- CREB1 (cAMP responsive element binding protein 1)
- HMOX1 (heme oxygenase 1)
- PNOC (prepronociceptin)
- SRC (SRC proto-oncogene, non-receptor tyrosine kinase)
- HIF1A (hypoxia inducible factor 1 subunit alpha)
- HRH3 (histamine receptor H3)
- IGF2 (insulin like growth factor 2)
- TGFB1 (transforming growth factor beta 1)
- HRH4 (histamine receptor H4)
- IL18 (interleukin 18)
- RAC1 (Rac family small GTPase 1)
- GPER1 (G protein-coupled estrogen receptor 1)
- NOS3 (nitric oxide synthase 3)
- NTF3 (neurotrophin 3)
- NFE2L2 (NFE2 like bZIP transcription factor 2)
- HTR2A (5-hydroxytryptamine receptor 2A)
- GAST (gastrin)
- SOD2 (superoxide dismutase 2)
- CASR (calcium sensing receptor)
- CXCL8 (C-X-C motif chemokine ligand 8)
- AKT1 (AKT serine/threonine kinase 1)
- CFTR (CF transmembrane conductance regulator)
- IER3 (immediate early response 3)
- FOS (Fos proto-oncogene, AP-1 transcription factor subunit)
- HCAR3 (hydroxycarboxylic acid receptor 3)
- CXCL12 (C-X-C motif chemokine ligand 12)
- NFKB1 (nuclear factor kappa B subunit 1)
- CNR1 (cannabinoid receptor 1)
- RB1 (RB transcriptional corepressor 1)
- MYOG (myogenin)
- HCAR2 (hydroxycarboxylic acid receptor 2)
- RLN2 (relaxin 2)
- EGFR (epidermal growth factor receptor)
- GRM4 (glutamate metabotropic receptor 4)
- PLD1 (phospholipase D1)
- LEP (leptin)
- BCL2L1 (BCL2 like 1)
- INS (insulin)
- IL12A (interleukin 12A)
- CCL2 (C-C motif chemokine ligand 2)
- MAPK3 (mitogen-activated protein kinase 3)
- NR3C1 (nuclear receptor subfamily 3 group C member 1)
- SLC1A2 (solute carrier family 1 member 2)
- TNF (tumor necrosis factor)
- PLIN1 (perilipin 1)
- MYL9 (myosin light chain 9)
- ADRB2 (adrenoceptor beta 2)
- IL16 (interleukin 16)
- RPS6 (ribosomal protein S6)
- PRL (prolactin)
- C5 (complement C5)
- IL12B (interleukin 12B)
- MAPK1 (mitogen-activated protein kinase 1)

Link: http://ctdbase.org/detail.go?type=chem&acc=D037342
